IRF9 (interferon regulatory factor 9)
Homo sapiens, ChEA3 tissue library, skin

Content: genes co-expressed with the factor in samples of this tissue

Co-expressed genes (300):
IFI35, OAS1, UBE2L6, ISG15, IFITM3, DHX58, TRIM21, PSMB9, USP18, SHFL, IFIT3, MX1, PSMB8, OAS2, PLSCR1, IRF7, TMEM179B, PSME1, GSTK1, IFI6, IFITM1, SERF2, HMGCL, SIRPB2, ZNF517,
VPS28, IFIT1, HERC6, PARP9, MX2, PSME2, ATP6V1F, CD68, ATP6V0D1, KRTCAP2, AC024592.12, ISG20, RSAD2, PSENEN, WARS1, SSR4, BST2, PARP12, DYNLRB1, OAS3, SP110, NSMCE1, S100A11, DTX3L, RPS19,
STAT2, GAST, ZNFX1, RAET1G, TMEM219, ANKRD13C-DT, OASL, EPSTI1, ABHD4, RABGGTA, PNKD, LY6E, MYD88, ELOB, XXBAC-BPG181B23.6, RNASEK, OR7E91P, COMMD9, IFI44, PSMB10, SAA4, PML, COMMD1, PRDX5, LAMTOR2,
TMEM258, PMS2P2, MRPS18A, FBXO6, CHMP4A, ROMO1, NDUFA7, SCNM1, DASS-161H22.6, UQCC2, CMPK2, ATP6V1G2-DDX39B, NBDY, HSH2D, OST4, NDUFC2-KCTD14, SH3BGRL3, IFI30, CFB, EDEM2, TRAPPC1, NAPA, PRDX2, TMEM208, COX4I1,
ERGIC3, AGTRAP, ECH1, TMEM205, RNF114, DHRS1, APOBEC3H, VPS11, CTSA, EMC3, BATF2, WDR83OS, CIAO2B, UFD1, BCAP31, SAA2-SAA4, TRAFD1, GLMP, EIF6, NAGK, YIPF3, IFI27, COX6A1, TREX1, VPS16,
STARD5, TPI1, RIGI, COX5B, RPP21, TAP1, SMIM26, FXYD5, SUGCT, SLC35F6, DAD1, POLR1C, SDF2, OTUB1, FXYD4, PARP10, ORMDL2, NOP10, HIGD2A, CAMP, PCGF1, HOXC10, PRR13, C19orf53, VGLL1,
COX14, HMOX2, UBB, RBM4, DAZAP2, MR1, GET3, TMEM140, TEX264, TINF2, TPI1P1, RP11-208G20.2, NDUFA3, SLC38A7, MAD2L1BP, MPV17, IFIH1, SAT2, APOBEC3F, MRPL27, PPP1R11, AKAP4, ATG13, AK1, RP11-402G3.3,
APOBEC3C, TRADD, ATP5MC2, CIMAP1B, SMIM22, GJB5, NDUFAF3, MKRN2OS, TRIM69, SYS1, UBA7, OR7E10P, OR7E62P, SCAMP3, MOB3A, NDUFB9, B9D1, DENND2B, STAT1, ASS1, GSTP1, CYB561A3, RPL12P14, AL590763.16, SFXN3,
RP11-411B6.6, SYCE3, RNF113A, IGFL1, LAMTOR1, DUSP14, CUTA, MIF4GD, PUDPP1, APOL1, ZFAND2A, RAET1L, GNG5, SLC15A3, RNF181, MED18, CDA, NSFL1C, MRPL24, SHLD1, TSPAN31, ATP5PF, RTL8A, RPL23AP74, CD99,
SARS1, CYSTM1, NDUFC1, MRPL36, SF3B5, DDX60, STYXL1, ZP3, CIAPIN1, STING1, C14orf119, PDZK1IP1, ERAL1, ELOVL1, KPNA7, CSNK2B, MEA1, GOLT1A, ARPIN-AP3S2, FMC1, ELL3, NDUFB4, YPEL3, WDR45, TMEM35B,
PPIB, NAA38, IFI27L1, CPA5, NDUFA11, APOBEC3A, CRABP2, TMEM98, UQCR10, TRAPPC2L, ECE2, ATOX1, RPL36AL, MED8, SLC50A1, APOL2, AC096579.13, LITAF, IFI44L, MT-CO2, DDIT3, HPS1, PHPT1, ATP6V0B, ORAI3,
SHISA5, RPP25L, WHR1, MTFR1L, SPACA9, ZFP57, SPRYD3, PSMB3, PNPLA4, HELZ2, USE1, PPIE, TMEM253, CTNNBL1, NDUFA13, PKIG, MRPL17, PSMD8, PDK2, ANXA4, HAX1, POLR2I, MRPS21, IFITM2, ADIRF
